Organism: Homo sapiens
Source: ChEA3 tissue library, breast
Content: genes co-expressed with the factor in samples of this tissue

Co-expressed genes (300):
DDX17, RGPD6, FAM3B, HES5, RP11-723O4.6, B3GALNT1P1, RP11-92C4.4, MTND3P2, IMP3P2, SMG1, RP11-185H22.1, CSDC2, UBN2, RP3-344J20.3, IGLV3-2, GMCL2, RP6-149D17.1, RP11-155N3.4, ADAD1P2, SEPTIN14P19, RP5-1046G13.2, RP1-172N19.1, RP11-83M16.4, CYCSP23, HCG9P5,
GS1-541M1.2, IGKV1OR2-11, IGKV1OR2-9, FAM90A16, OR2J1, HECTD4, AC073135.8, CICP6, SLC5A10, CTD-2342I9.1, AC011998.2, UGT1A11P, SIGLEC31P, RP1-249C1.1, CHST13, RP11-513D4.1, RP11-758M4.3, UBTFL7, CICP1, ZNF402P, PAPLN, FXYD6P3, CICP20, RP11-231E6.3, RP11-81M19.3,
AC009238.6, OR2L9P, IGLVV-66, RP11-265D19.8, RP11-402L1.12, AC096582.8, KCNB2, RP11-307N16.7, TIMM9P3, RPSAP67, CUX2P1, AC062022.1, AC114755.3, SLC20A1P2, FABP5P6, OR1E2, OR6K5P, OR4R2P, XXBAC-B476C20.11, NDUFB4P9, RP11-70K10.2, RP5-859I17.3, CTAGE16P, RP1-263J7.2, RP13-77O11.11,
TRPC6P1, PRAMEF35P, SF3A3P2, MAP2K6, EEF1GP3, RP6-166C19.22, AC018442.1, RP11-156F23.2, RP3-382I10.3, PAXBP1, RPL12P14, SLC17A6, AMHR2, IGLVIV-66-1, LYPD6B, SRGNP1, HSH2D, MTHFD2P5, NBPF7P, FAM166AP6, AC004129.7, OGT, OR4R1P, PHB1P20, RP11-505K1.1,
MRPS16P1, RP1-321E8.4, CTD-2108O9.4, RP11-222O23.1, RP11-548K12.8, NOL4, CTB-23I7.3, RP11-790J24.2, WBP2P1, RP11-510P12.1, RP11-592H6.3, BMP10, AC006390.4, RP11-403I13.10, SCG5, CICP27, ANKK1, RP11-674E16.1, SRPK2P1, CDC50CP, AC005730.2, PHB1P7, LYPLA2P3, SLC9B1P3, AC103563.2,
RP4-555N2.4, RPL35AP32, CTBP2P7, INO80D, ADH5P2, HSPA8P13, RP5-905H7.10, AC005741.2, RPL7P49, RP11-313C15.2, IL25, CR769776.3, KIN, TMEM132E, AP000867.14, DCDC2B, AC092718.1, CDH15, OR4T1P, RP11-274B21.1, OR4D10, DIAPH1, RPL12P31, ODF4, EXD3,
CTD-2022H16.1, CLDN34, RP11-583F24.7, AKAP17BP, OOEP, RP11-529A4.7, RP13-228J13.9, INSL3, OR5K4, CICP24, TMCC1P1, RP11-704M14.2, IGHVII-43-1D, SLC20A1P3, RP11-766F14.2, RP4-799G3.2, RP11-19J5.1, VPS13D, CLBA1, TEX13A, PRSS27, ATXN3L, NEPNP, RP11-566K19.12, PDCL2,
HOMER2P2, KIFAP3, KIDINS220, USP34, SSX8P, RP11-466J24.1, OR10Q1, DMTF1, AC005178.1, RP11-794C22.2, ATF7IP, ASH1L, RP11-776A13.2, ABCD1P3, PRPH2, CCNT2, ST13P16, SGK2, RELCH, CH17-13I23.1, RP11-325K19.3, CNDP1, BTF3P15, RP11-386I23.1, KIRREL2,
EP300, AC079395.1, PRAMEF30P, VDAC1P4, RP11-399F4.1, KCNH3, RP11-528A4.3, VPS13C, OR7E29P, TPTE2P6, RP11-709A23.2, FABP5P1, RICTOR, MROH2A, USP24, DTNBP1, CTSLP8, NTAN1P3, XRN1, CDRT15P2, RPL23AP52, RP11-23J9.3, ZNF157, NR2C2, MKLN1,
RPL35AP30, BTAF1, OR7E99P, NFAT5, RPS27P20, IGBP1P4, IGHV3OR15-7, RANBP2, RP11-640N20.6, SMG1P1, CTD-2060F24.1, RP11-293B7.1, PRDM2, OR2W2P, SLC9B1P4, RAB28P1, RP11-347C12.3, NIPBL, FOXO1B, RP11-989E6.13, MAN1A1, PDE6A, LATS1, GKN2, TMEM82,
RP11-708L7.9, CTD-2290C23.2, BLTP1, OR13A1, WDR19, MSL2, RP11-401G5.1, CCL23, FER1L6, ZDHHC21, TSGA13, N4BP2L2, MYL6P1, TAF1, BMS1P1, ZNF655, KLHL17, PNMA6B, SLC25A39P1, ZNF518A, POLR2B, UBR4, KANSL1, CTD-2651C21.3, TAOK1,
YTHDC2, OR13Z2P, PTAR1, AMD1P4, PIKFYVE, TAS2R38, ZRANB2, SPEN, NF1, ZNF207, CICP9, ATM, PHC3, OGFOD1P1, PNLIPP1, RP11-614F17.1, YRDCP1, CCDC14, HEATR5B, RBM33, ABI3, TEKT5, SPIB, YBX1P5, FAM74A4

Transcription factor: MYSM1 (Myb like, SWIRM and MPN domains 1)
